GO term: regulation of protein localization to mitochondrion
Species: Canis lupus familiaris
Database: Gene Ontology annotations
Description: Any process that modulates the frequency, rate or extent of protein localization to mitochondrion.
Identifier: GO:1903747
Parent terms: is a regulation of protein localization
Regulates: regulates protein localization to mitochondrion
Child terms with annotated genes: negative regulation of protein localization to mitochondrion (3); positive regulation of protein localization to mitochondrion (4)
Aspect: biological process
Evidence codes: IEA electronic annotation

Genes annotated directly (3):
- ATP5IF1 (ATP synthase inhibitory factor subunit 1): involved in, IEA
- PARL (presenilin associated rhomboid like): involved in, IEA
- PINK1 (PTEN induced kinase 1): involved in, IEA

Further genes annotated to more specific terms (7):
FBXW7 GSK3A TOMM7 SIAH3 LRRK2 PRKAA1 DNAJA1
